negative regulation of collagen catabolic process
Macaca mulatta, Gene Ontology annotations

Any process that decreases the rate, frequency or extent of collagen catabolism. Collagen catabolism is the proteolytic chemical reactions and pathways resulting in the breakdown of collagen in the extracellular matrix.

Identifier: GO:0010711
Synonyms: down regulation of collagen catabolic process; down-regulation of collagen catabolic process; downregulation of collagen catabolic process; negative regulation of collagen breakdown; negative regulation of collagen catabolism; negative regulation of collagen degradation
Parent terms: is a negative regulation of catabolic process; is a regulation of collagen catabolic process; is a negative regulation of collagen metabolic process
Regulates: negatively regulates collagen catabolic process
Aspect: biological process
Evidence codes: IEA electronic annotation

Genes annotated directly (1):
- CST3 (cystatin C): involved in, IEA
